Organism: Rattus norvegicus
Source: miEAA, GO Annotations indirect mature

microRNAs (3):
- rno-miR-135a-5p
- rno-miR-146a-5p
- rno-miR-146b-5p

microRNA set: RNA polymerase II sequence-specific DNA-binding transcription factor recruiting activity (GO:0001010)
